lonidamine
Homo sapiens, Harmonizome dataset CTD Gene-Chemical Interactions

A member of the class of indazoles that is 1H-indazole that is substituted at positions 1 and 3 by 2,4-dichlorobenzyl and carboxy groups, respectively. (Chemical Entities of Biological Interest Ontology, CHEBI_50138)

Link: http://ctdbase.org/detail.go?type=chem&acc=C016371
Set type: chemical
Association: gene-chemical associations by manual literature curation
Measurement: association by literature curation

Genes (18):
- AKT1 (AKT serine/threonine kinase 1)
- AQP9 (aquaporin 9)
- BAX (BCL2 associated X, apoptosis regulator)
- BCL2 (BCL2 apoptosis regulator)
- BCL2L1 (BCL2 like 1)
- BID (BH3 interacting domain death agonist)
- CASP3 (caspase 3)
- CASP8 (caspase 8)
- CASP9 (caspase 9)
- CFTR (CF transmembrane conductance regulator)
- HTRA2 (HtrA serine peptidase 2)
- MAPK1 (mitogen-activated protein kinase 1)
- MAPK3 (mitogen-activated protein kinase 3)
- MCL1 (MCL1 apoptosis regulator, BCL2 family member)
- RPS6 (ribosomal protein S6)
- RPS6KB1 (ribosomal protein S6 kinase B1)
- STK11 (serine/threonine kinase 11)
- XIAP (X-linked inhibitor of apoptosis)
